# neutrophil activation

Organism: Sus scrofa
Source: Gene Ontology annotations
Aspect: biological process
Evidence codes: IBA biological aspect of ancestor; IEA electronic annotation; ISS sequence or structural similarity

The change in morphology and behavior of a neutrophil resulting from exposure to a cytokine, chemokine, cellular ligand, or soluble factor.

Genes annotated directly (2):
- ANXA1 (annexin A1): involved in, IEA; ISS
- IL15 (interleukin 15): involved in, ISS; IBA

Genes annotated directly: involved in, IEA (14):
- A0A287BFR1
- A0A8W4F6C3
- AMCF-II (alveolar macrophage-derived chemotactic factor-II)
- CXCL10 (C-X-C motif chemokine ligand 10)
- CXCL11 (C-X-C motif chemokine ligand 11)
- CXCL13 (C-X-C motif chemokine ligand 13)
- CXCL2 (chemokine (C-X-C motif) ligand 2)
- CXCL8 (C-X-C motif chemokine ligand 8)
- CXCL9 (C-X-C motif chemokine ligand 9)
- F2RL1 (F2R like trypsin receptor 1)
- KMT2E (lysine methyltransferase 2E (inactive))
- LOC100520680 (platelet factor 4)
- LOC100525396 (growth-regulated protein homolog gamma-like)
- PPBP (pro-platelet basic protein)

Further genes annotated to more specific terms (8):
- DNASE1 (deoxyribonuclease 1)
- DNASE1L3 (deoxyribonuclease 1L3)
- FCER1G (Fc epsilon receptor Ig)
- STXBP2 (syntaxin binding protein 2)
- STXBP3 (syntaxin binding protein 3)
- SYK (spleen associated tyrosine kinase)
- TYROBP (transmembrane immune signaling adaptor TYROBP)
- VAMP7 (vesicle associated membrane protein 7)

Identifier: GO:0042119
Parent terms: is a granulocyte activation
Child terms with annotated genes: neutrophil activation involved in immune response (8)
